GO term: sperm mitochondrial sheath
Species: Gallus gallus
Database: Gene Ontology annotations
Description: The tightly packed helical sheath of ATP-producing mitochondria restricted to the midpiece of the sperm flagellum.
Identifier: GO:0097226
Parent terms: is a cellular anatomical structure; part of sperm midpiece
Aspect: cellular component
Evidence codes: IEA electronic annotation

Genes annotated directly (1):
- AK2 (adenylate kinase 2): located in, IEA
